Transcription factor: ELK3 (ETS transcription factor ELK3)
Species: Homo sapiens
Database: ChEA3 tissue library, liver
Content: genes co-expressed with the factor in samples of this tissue

Co-expressed genes (300):
SPOCD1, SMIM3, LRP12, PTPN12, PLEKHO1, TGFB1I1, DSE, RNF24, RASA3, PGM2L1, FKBP1A, JAM3, PEAR1, RAB31, CDK2AP1, STON1, PTGS1, ITGB3, SEC14L1, DNAH10, CALHM5, NEXN, MOB1A, ESAM, MCTP1,
STEAP1B, MEF2C, VCL, FLI1, TSPAN2, MSRB3, AC093616.4, KIFAP3, DAB2, PPP1R18, ATL1, GNG11, CFAP45, ILK, QTMAN, MTPN, FHL1, TMSB15A, LIMS1, MAX, VEPH1, NAP1L1, CFAP161, PIP4P2, PCDHGA10,
SLC8A3, INKA1, TM6SF1, SLC9A9, SH3BGRL, PCNP, ABI1, BBOF1, AP1S2, MSANTD3-TMEFF1, ZNF365, PRR29, MEIS1, DNM3, UIMC1, PTPRN, AKT3, RSU1, CAP1, ANKRD28, HDAC9, RP11-550F7.1, FXYD5, ERMN, TNFSF4,
RGS10, PARVB, PRTFDC1, SKAP2, CPNE5, MAP4K5, OXTR, ZNF876P, ZNF185, PKIG, ZEB1, MSANTD3, SNAP23, KIF2A, ZNF438, ARB2A, SLC35G2, P2RX1, GUCY1B1, GLYATL1P1, HACD4, ARHGAP18, CYP2F2P, MTURN, EFHC2,
HAS2, CAVIN2, WHAMMP3, MBNL1, RFLNB, SMOX, KLHL6, TMEM50A, BEND2, TUBA8, SNN, BMP6, LGALS12, ENKUR, ZCCHC17, DAPP1, SHOC2, BNIP3L, CHMP3, PANX1, RPL23AP37, XYLT1, SAMD14, LOXL3, E2F6P4,
GPR55, GSTM5, SCFD2, BANK1, GP6, RAP2B, RP11-628J14.1, MAP3K7CL, RAB33A, RP3-370M22.8, FAM81B, NT5C3A, TMEM40, IRAK3, INKA2, DDX11L1, PPBPP2, GP1BA, DCSTAMP, FMNL3, DYTN, PIP4K2A, PDE6H, METTL21EP, TRAPPC3L,
MARCKSL1P2, TUBB1, GP9, SEPTIN5, CXCR2P1, PRKAR2B, ACRBP, FRMD3, PF4, GLYATL1P2, AC112198.1, MLH3, NCBP2L, RP11-1180F24.1, NRGN, GRAP2, MPL, PXT1, CCL5, PTP4A2P2, NT5C3AP1, PTCRA, ALOX12, AP000705.8, TNNC2,
AKAP19, RP11-142C4.5, GGTA1P, LCA5, CMTM5, ACCSL, MED12L, ZNF271P, PLEKHA8P1, HTR2A, LY6G6E, RGS18, GNG8, MPIG6B, MFSD1, POU2F2, AC063976.7, WFDC3, CARD19, F13A1, ARMC3, SVIP, LMOD3, F2RL3, RP13-93L13.2,
TPTEP1, LY6G5C, CCDC175, MILR1, AL356053.1, WHAMMP2, TPM4, CLK3P2, CTD-3214H19.16, P2RY12, ARL6IP5, VN1R110P, CD226, CMAHP, RNF11, RUFY1, EHD3, RP11-231C18.3, VWFP1, TLK1, SLA2, ORAI2, KIF28P, DIMT1, CEP41,
TREML1, CABP5, RRM2P3, RP11-420K14.3, CCR7, CETN4P, TPT1P4, ANKRD55, LY6G6F, NAV1, CATSPER1, SPX, TRBV5-4, PHACTR1, TREML3P, RGS6, PCP2, CCT6A2P, PHTF2, AC007906.1, TBPL1, AGBL5, SELP, LANCL3, ASS1P1,
RD3L, SLC18A2, JSRP1, FAM30C, LEPROT, SSH1, TSC22D1, STON2, EFCAB13, CARD16, BICD2, KLF7, GLA, RP11-578F21.9, NEGR1, CAPZA2, TMEM91, MTRF1L, CDH13, RFX8, ARMCX6, TLR5, SHISA2, SMIM5, CCT6A3P,
TRPC2, STMP1, C12orf76, ROPN1L, NAT8B, GLYATL2, PAIP2, TRBV7-5, RTN2, PRELID3A, MORC1, HSPB3, RARRES2P4, C6orf62, LSM1, ELOVL7, PCMTD1, CMTM1, SEC14L5, RP11-179A10.2, SCLT1, RP11-142C4.4, TP53TG3D, SAV1, FTH1P8
